Hereditary Pancreatitis
Homo sapiens, Rat Genome Database disease ontology annotations

Identifier: DOID:9008999
Synonyms: Autosomal Dominant Hereditary Pancreatitis; Familial Pancreatitis; Hereditary Chronic Pancreatitis; HP; HPC; PCTT
Parent terms: is a chronic pancreatitis
Evidence codes: EXP inferred from experiment; IAGP association of genotype and phenotype

Genes annotated directly (12):
- BMP15 (bone morphogenetic protein 15): IAGP from ClinVar PMID:25741868
- CFTR (CF transmembrane conductance regulator): EXP from CTD; IAGP from ClinVar; IAGP from OMIM; 103 more
- CFTR-AS1 (CFTR antisense RNA 1): IAGP from ClinVar PMID:1282016
- CPA1 (carboxypeptidase A1): IAGP from ClinVar; IAGP from ClinVar PMID:17576681; IAGP from ClinVar PMID:23955596; 3 more
- CTRC (chymotrypsin C): EXP from CTD; IAGP from ClinVar; IAGP from ClinVar PMID:16199547; 18 more | susceptibility, IAGP from OMIM
- LOC111674472: IAGP from ClinVar PMID:10801389
- LOC111674475: IAGP from ClinVar PMID:15024729
- PRSS1 (serine protease 1): EXP from CTD PMID:8841182; IAGP from ClinVar; IAGP from OMIM; 2 more
- PRSS2 (serine protease 2): EXP from CTD; IAGP from OMIM
- SAR1B (secretion associated Ras related GTPase 1B): IAGP from ClinVar PMID:12692552
- SPINK1 (serine peptidase inhibitor Kazal type 1): EXP from CTD; IAGP from ClinVar; IAGP from ClinVar PMID:10691414; 16 more | susceptibility, IAGP from OMIM
- TRB (T cell receptor beta locus): IAGP from ClinVar; IAGP from ClinVar PMID:28492532
